# Lung_Ichikawa05_41genes

Organism: Homo sapiens
Source: GeneSigDB
Tissue: Lung
Study organism: Human
Platform: affy_HG-U95Av2
Source paper: PMID 16207250, Table11

Table 1.  S-  T- and Y-regulated genes.

Genes (34):
- ABCC5 (ATP binding cassette subfamily C member 5)
- ADRM1 (ADRM1 26S proteasome ubiquitin receptor)
- ANXA13 (annexin A13)
- BAX (BCL2 associated X, apoptosis regulator)
- BCL2A1 (BCL2 related protein A1)
- CDC42 (cell division cycle 42)
- CEACAM5 (CEA cell adhesion molecule 5)
- CEACAM6 (CEA cell adhesion molecule 6)
- CSF3 (colony stimulating factor 3)
- DENND2B (DENN domain containing 2B)
- DUSP10 (dual specificity phosphatase 10)
- EEF1A1 (eukaryotic translation elongation factor 1 alpha 1)
- ERBB3 (erb-b2 receptor tyrosine kinase 3)
- FGB (fibrinogen beta chain)
- FGG (fibrinogen gamma chain)
- FZR1 (fizzy and cell division cycle 20 related 1)
- GDI2 (GDP dissociation inhibitor 2)
- GYPE (glycophorin E (MNS blood group))
- HIF1A (hypoxia inducible factor 1 subunit alpha)
- IFNGR2 (interferon gamma receptor 2)
- IL11 (interleukin 11)
- IL4 (interleukin 4)
- MAP3K8 (mitogen-activated protein kinase kinase kinase 8)
- MUC5AC (mucin 5AC, oligomeric mucus/gel-forming)
- NFIX (nuclear factor I X)
- PDE4D (phosphodiesterase 4D)
- PTMS (parathymosin)
- S100P (S100 calcium binding protein P)
- STAT5A (signal transducer and activator of transcription 5A)
- TNFAIP6 (TNF alpha induced protein 6)
- VTN (vitronectin)
- WAS (WASP actin nucleation promoting factor)
- ZFP36L2 (ZFP36 like 2 zinc finger CCCH-type)
- ZNF217 (zinc finger protein 217)
